Organism: Homo sapiens
Source: Harmonizome dataset GO Biological Process Annotations 2025
Set type: biological process
Association: gene-biological process associations from curated gene annotations
Measurement: association by literature curation

Genes (11):
DBI, PRELID1, CETP, ABCB4, CDC50A, TRIAP1, ABCA3, ABCA7, PRAP1, APOA1, APOE

Gene list: positive regulation of phospholipid transport
Any process that activates or increases the frequency, rate or extent of phospholipid transport. (Gene Ontology, GO_2001140)
Link: http://amigo.geneontology.org/amigo/term/GO:2001140
